# neuron differentiation (GO:0030182)

Organism: Caenorhabditis elegans
Source: WormEnrichr library GO Biological Process GeneRIF
Set type: genes linked to the term through PubMed papers that mention both

Genes (58):
jnk-1, rab-10, egl-19, kpc-1, enu-3.1, sdn-1, ceh-14, srb-13, mig-15, dpff-1, ceh-36, nid-1, ham-1, spd-2, slo-2, ire-1, eff-1, unc-104, mig-1, hlh-2, lin-39, egl-5, let-60, lin-17, chin-1,
sox-2, ncx-9, hlh-3, nfm-1, mab-5, cdk-8, unc-52, atg-9, jmjd-1.2, ces-1, slo-1, cam-1, cdk-1, egl-46, unc-30, vang-1, unc-116, lin-4, lim-4, spon-1, arr-1, unc-2, sax-7, erg-28, unc-62,
unc-3, pig-1, atf-4, unc-6, dma-1, lon-2, unc-55, ttx-1
